Compound: MELAGATRAN
Species: Homo sapiens
Database: DGIdb

Targets (6):
- LRRC59 (leucine rich repeat containing 59): DTC
- F10 (coagulation factor X): TTD
- F2 (coagulation factor II, thrombin): inhibitor; GuideToPharmacology, TTD
- VPS35 (VPS35 retromer complex component): DTC
- PRSS1 (serine protease 1): TTD
- PLG (plasminogen): TTD
